Disease: vesicoureteral reflux
Species: Danio rerio
Database: Alliance of Genome Resources disease annotations
Description: A ureteral disease characterized by backward flow of urine from the urinary bladder into the ureter.
Identifier: DOID:9620
Synonyms: vesico-ureteral reflux; vesicoureteral reflux 1; VUR; VUR1
Parent terms: is a ureteral disease; is a bladder disease
Child terms with annotated genes: congenital anomalies of the kidney and urinary tract (16)
Evidence codes: IEA electronic annotation

Associated genes (13):
- agtr1a (angiotensin II receptor, type 1a): marker via orthology, IEA based on AGTR1 (Hsa)
- agtr1b (angiotensin II receptor, type 1b): marker via orthology, IEA based on AGTR1 (Hsa)
- agtr2 (angiotensin II receptor, type 2): implicated via orthology, IEA based on AGTR2 (Hsa)
- csf1a (colony stimulating factor 1a (macrophage)): marker via orthology, IEA based on CSF1 (Hsa)
- csf1b (colony stimulating factor 1b (macrophage)): marker via orthology, IEA based on CSF1 (Hsa)
- havcr1 (hepatitis A virus cellular receptor 1): marker via orthology, IEA based on HAVCR1 (Hsa)
- ifng1 (interferon gamma 1): implicated via orthology, IEA based on IFNG (Hsa)
- ifng1r (interferon gamma related): implicated via orthology, IEA based on IFNG (Hsa)
- igf1ra (insulin like growth factor 1a receptor): marker via orthology, IEA based on IGF1R (Hsa)
- igf1rb (insulin like growth factor 1b receptor): marker via orthology, IEA based on IGF1R (Hsa)
- robo2 (roundabout, axon guidance receptor, homolog 2 (Drosophila)): implicated via orthology, IEA based on ROBO2 (Hsa)
- sox17 (SRY-box transcription factor 17): implicated via orthology, IEA based on SOX17 (Hsa)
- tnxba (tenascin XBa): implicated via orthology, IEA based on TNXB (Hsa)

Further genes annotated to more specific terms (16):
bmp4, chrna3, dstyk, hsp70.1, hsp70.3, hsp70l, hspa1b, lifra, lifrb, mmp9, nrip1a, nrip1b, pax2a, pax2b, tbx18, zng1a
